hypoparathyroidism-deafness-renal disease syndrome
Caenorhabditis elegans, Alliance of Genome Resources disease annotations

A chromosomal deletion syndrome that is characterized by autosomal dominant inheritance of hypoparathyroidism, sensorineural deafness and progressive renal failure and that has material basis in chromosome deletion that results in haploinsufficiency of the GATA3 gene on chromosome 10p14.

Identifier: DOID:0060878
Synonyms: Barakat syndrome; GATA3-RELATED CONDITION; HDR; HDRS; HDR syndrome; hypoparathyroidism, sensorineural deafness, and renal disease
Parent terms: is a chromosomal deletion syndrome; is a sensorineural hearing loss; is a hypoparathyroidism; is a nephrosis
Evidence codes: IEA electronic annotation

Associated genes (1):
- elt-1 (GATA-type domain-containing protein;Transcription factor elt-1): implicated via orthology, IEA based on GATA3 (Hsa), Gata3 (Mmu)
